Organism: Homo sapiens
Source: ChEA3 tissue library, retina
Content: genes co-expressed with the factor in samples of this tissue

Co-expressed genes (300):
ENHO, KAT5, LRRC24, TAFA3, ESPN, RTN4RL1, RDH8, ARL3, MYL4, TMEM108, REEP6, FAM222A, NRTN, STAC2, FBXW4, RTBDN, KBTBD4, SPEF1, VOPP1, LBHD1, C1QTNF4, DRD4, COL23A1, RDH12, TMEM138,
SLC32A1, DSCAML1, DTNBP1, EPHB6, SAXO5, UBE2QL1, CPNE6, RP11-96L14.7, SLC39A5, PLPP7, BRD3OS, TCERG1L, ASB8, ZNF467, MARCHF9, GRTP1, GABRG3, USP2, PANK4, SLC15A3, CFC1, RTP5, CASZ1, TMCC2, AANAT,
CNRIP1, LIN7B, NRN1L, SPINK4, TRAJ49, C1QL2, CABP4, TRAC, CCK, APBB1, GUCA1C, TMEM221, PLEKHB1, GPR162, GNAZ, AMPH, HCN1, MAK, LRTM1, ESRRB, AGT, CLMB, CIPC, SNCB, SLC6A1,
COXFA4L2, DTX1, REEP2, PSD, PRR35, MT3, PITPNM1, FAM120B, PAIP2B, RP11-291L22.9, ANKRD53, KDF1, PWWP2A, LHFPL4, OR13J1, SLN, ABCG4, BBS12, ALMS1, CCDC12, GLB1L2, LGALSL, PTPRN2, TRAJ40, PDE6G,
DRD2, RP11-529A4.12, RGS9BP, PIP5K1B, LRTM2, BBOF1, GNAT1, AMACR, BSPRY, MAP4K1, ANKRD33, SYNDIG1L, AMIGO1, HS6ST1, JAKMIP1, KIF9, ROGDI, MT1F, LRIT1, IDI2, KLHL8, CD5, KCNIP2, GPX3, GPR37L1,
FEZF1, PTPRU, SAMD11, SELENOK, KCNH2, NEURL1, BICRAL, NCOA1, HPCA, FO538757.1, CKB, SCAMP5, FBXL14, ZFR2, DDC, SYT14P1, PCP2, OR6B3, PCBP3, GPR137B, GLMN, RAX2, CEP120, DRD1, GNG13,
POC5, ATP8A2, LRIT2, TULP1, NRL, SLC25A22, AP3M2, WNK2, MADD, HPCAL4, SYNGR1, CCDC136, POU6F1, GRM1, ZNF385A, LRRC47, WDR54, TRBC2, RRH, SMIM24, PDE6D, LAMP5, ALPL, CDK5R2, PLCG2,
LIX1, CDK20, CLCNKA, ABLIM2, TRBV26OR9-2, GBA2, ATP6V0B, KCNJ10, RETREG3, C19orf81, PACSIN1, SGIP1, HERPUD2, MEF2C, CAMK1D, SMIM45, SLC35E1P1, OPN1LW, GABRR1, FBXO36, TMEM25, CAMTA1, LRRC27, NGB, YPEL3,
CA2, PTPRN, TRAJ41, FBXL15, NXNL1, MXRA7, TSPAN7, IFI27L2, CPLX3, RP11-358N4.3, TUSC2, DNAJC18, B4GAT1, PGA5, GRINA, PRL, BICDL1, OSCP1, OPN1SW, MT1G, ENO2, SLC6A9, CTBP2, FEV, SYNPR,
WIF1, SERF1B, NECAP1, CNTFR, PPM1H, CFAP210, TRAJ35, GAL3ST3, RP5-1187M17.10, PPP1R3F, TOMM40L, JAM3, SLC22A17, NRXN2, ROM1, AC073464.4, SERF1A, SLC24A1, AKNA, CDS1, SLC17A7, CHST1, RP11-169I9.2, MAPK8IP1, DIRAS2,
PRIMA1, RASGRF1, ARR3, DOC2B, ADD1, CTNNBIP1, TTLL5, JMJD1C, COX7A1, GCGR, DUSP26, HIRIP3, USH1C, CNN2P8, DHPS, LRRC4C, BACC1, COX17, PDE6B, HES1, CDIPTOSP, HIPK1, EIF4E1B, USH1G, CFAP77,
GUCA1A, NGRN, IMPDH1, PCSK2, VPS37A, KCNJ14, EIPR1, PRCD, TMEM59L, OSBP2, TLCD3B, MAP1LC3A, SDR39U1, GPR152, SNAP91, CALY, C15orf61, MARCHF3, GRK1, FNDC4, CCDC177, ALDOC, MCUR1, SPHKAP, ABHD10

Transcription factor: VAX2 (ventral anterior homeobox 2)
